# N-hydroxyarylamine O-acetyltransferase activity

Organism: Gallus gallus
Source: Gene Ontology annotations
Aspect: molecular function
Evidence codes: IEA electronic annotation; ISS sequence or structural similarity

Catalysis of the reaction: acetyl-CoA + an N-hydroxyarylamine = CoA + an N-acetoxyarylamine.

Genes annotated directly (1):
- PNAT3 (PNAT3 N-acetyltransferase, pineal gland isozyme NAT-3): enables, IEA; ISS

Identifier: GO:0046990
Parent terms: is a O-acetyltransferase activity
